Transcription factor: ZNF616 (zinc finger protein 616)
Species: Homo sapiens
Database: ChEA3 tissue library, pancreas
Content: genes co-expressed with the factor in samples of this tissue

Co-expressed genes (300):
ZNF28, ZNF615, PAPOLG, SYNJ2BP, ZNF816, ZFP62, ZNF561, UBR1, ZNF14, ZNF81, EYA3, APPBP2, EVI5, ATP7A, CREB1, ZNF252P, FBXO38, ZNF763, ZSCAN23, ANKRD46, ZNF468, MAP2K4, DENND4C, COPB2, SPICE1,
ZNF627, ZNF322, TCAIM, KLHL8, ZKSCAN7, CEPT1, SPART, POLK, WDR5B, PCCA, FAM114A2, ZNF510, SENP7, GIGYF2, LRBA, ZNF649, SRBD1, ZNF225, RAB33B, MGA, FBXL4, USO1, PIGN, STAU2, ZNF790,
ZNF148, ZNF132, ZNF227, DMXL1, PPIL4, ZNF613, ZNF660, PBRM1, CRNKL1, ARMH4, SMAD4, SLC25A51, CSTF2T, SETX, TRIM23, MED23, ZNF250, GALK2, ZMYM4, ZFP14, UTP14C, ARMCX3, ZNF45, SMAD5, ZNF610,
SIKE1, OMA1, RSPRY1, HSD17B4, HEATR5B, SHQ1, ZDHHC21, COG6, SLC25A30, ZNF542P, GPBP1L1, TADA2A, FOCAD, HELQ, THNSL1, ZZZ3, YIPF5, ARMC8, RIC8B, MFAP3, ERCC6L2, SMARCA5, PGM3, WASHC4, SLX4IP,
NEK4, SKIC3, ZNF852, ZNF253, VPS4B, KRABD2, ZNF143, ATF2, BBS9, GIN1, ZNF836, RNF20, DNAJC16, ZNF175, TMTC3, ARFGEF1, RANBP2, VPS41, ZBTB41, RP11-113D6.10, LYSMD3, SETMAR, HOMEZ, USP47, ZNF619,
GNPAT, KIFAP3, FER, ZNF559, TRAPPC8, METTL14, ZNF501, AP5M1, SRP54, ZNF772, ZNF761, ELMOD2, BIRC6, FPGT, VPS50, LIN7C, MAN1A2, STX17, BLOC1S5, ZNF813, ACOX1, ELP2, NGLY1, ZNF260, PAFAH2,
TNKS, RAB3GAP2, CLCN3, EPS15, NSUN3, DIRAS2, APPL1, RABEP1, ZNF234, DBT, KBTBD7, FNBP1L, ZBED8, HSD3BP5, ELP3, FNDC3A, GCNT4, HEATR5A, ZBTB6, MAP3K4, EHHADH, DNAJC3, TRPM7, WDR47, ETNK1,
ABRAXAS1, DNAI4, UBE2W, ARFIP1, HERC1, NBAS, KLHDC10, IBTK, RBM23, SPAST, USP34, ZNF271P, WDR7, IVNS1ABP, ZNF518B, PIK3C3, LEPROTL1, RPRD1A, INIP, THAP5, CEP120, IGIP, ACTR8, TMEM263, GRK3,
CDK14, ZNF709, SPG11, LNPEP, PARG, ZNF491, RO60, PJA1, LRRC49, TP53BP1, PDGFRL, PDCL, DUSP19, TBC1D23, HSDL1, PRPSAP2, FAM169A, NSFP1, PEX13, UEVLD, MPP7, TRIQK, BTRC, RAG1, HBP1,
SGTB, RAPGEF6, RASGRP1, ZNF124, CERT1, CYP39A1, APAF1, ZNF583, ZNF845, OBI1, DOP1A, KRCC1, VIRMA, TTBK2, PCDHAC1, RNF152, HIPK3, PTK2, SEC22B, TASOR, ZNF180, ZFYVE9, PHF3, COG2, TTC33,
ZNF214, ZNF184, SMU1, MIGA1, CACUL1, STRN3, ZNF189, SLC31A1, AASDH, EMC2, ZNF626, EXOC4, ANKEF1, RAB8B, ZBED8L, BBS12, STAM2, ZNF572, RBBP5, ACAA2, ZNF140, TRIM61, ZNF17, ATP2B1, EIF4B,
TRNT1, ZNF24, ZNF525, MAN2A1, PRR14L, CDC42, ASCC3, GSKIP, OSTC, ZSCAN12, SPOPL, TMEM184C, EIF2AK3, C2orf42, KRIT1, GUCY1A1, SGMS1, SENP6, EDEM3, SLC35A5, RNASEL, CBR4, ZSCAN26, DCTN5, LCA5
